# chr11 79711969 79726511

Organism: Mus musculus
Source: miEAA, miRBase Cluster precursor

microRNAs (2):
mmu-mir-193a mmu-mir-365-2
